Transcription factor: TEAD3 (TEA domain transcription factor 3)
Organism: Homo sapiens
Source: UniBind robust binding sites (part 4 of 4)
Method: ChIP-seq peaks with a well-placed motif match, within 1000 bases of a transcription start site; from most of the collection's experiments

Genes with a site, most supported first, continued:
ENSG00000289056, LINC02118, PELO-AS1, GPX8, CDC20B, MIR449C, MTREX, DHX29, ENSG00000279883, PLPP1, ANKRD55-AS1, IL6ST, IL6ST-DT, ANKRD55, MIER3, GPBP1, ENSG00000289152, LOC101928505, PLK2, PDE4D, DEPDC1B, ENSG00000287434, SMIM15, ENSG00000251279, ENSG00000251682,
KIF2A, PPWD1, CENPK, ERBIN, ENSG00000269961, MAST4, ENSG00000229666, ENSG00000248884, AC093248.1, SLC30A5, CCNB1, AC010273.2, CENPH, ENSG00000280187, CDK7, CCDC125, GTF2H2C, SMN2, BDP1, ENSG00000285804, MRPS27, RN7SL153P, PTCD2, TNPO1, ENSG00000249085,
FCHO2, ENSG00000272081, FOXD1, ENSG00000251604, ANKRA2, UTP15, ARHGEF28, HEXB, ENC1, NSA2, GFM2, ENSG00000250071, FAM169A, ENSG00000289639, RPL27AP5, CERT1, POLK, POC5, ENSG00000251235, ENSG00000250574, F2RL1, ENSG00000289924, S100Z, AGGF1, ENSG00000285000,
SNORA47, ZBED3, ZBED3-AS1, PDE8B, WDR41, AP3B1, ARSB, JMY, TENT2, MTX3, THBS4-AS1, ENSG00000251675, ENSG00000289317, FAM151B, FAM151B-DT, AC008434.1, RPS23, ENSG00000205464, AC008885.2, ST13P12, XRCC4, TMEM167A, COX7C, CCNH, ENSG00000285190,
ENSG00000289462, CETN3, CETN3-AS1, LYSMD3, ADGRV1, ARRDC3-AS1, ENSG00000250049, NR2F1, ENSG00000278905, ARB2A, ARB2A-DT, ARSK, SKIC3, RHOBTB3, AC008840.1, GGCTP1, ENSG00000250362, AC104123.1, AC008592.2, CAST, ERAP2, AC008522.1, CHD1, LOC100289230, SLCO4C1,
PAM, GIN1, PPIP5K2, FBXL17, ENSG00000286503, ENSG00000272523, ENSG00000289260, TMEM232, SLC25A46, STARD4, STARD4-AS1, APC, SRP19, MCC, YTHDC2, TRIM36, FEM1C, LOC124901048, COMMD10, ENSG00000271918, SEMA6A, SEMA6A-AS2, ENSG00000251311, LOC124900192, DTWD2,
DMXL1, ENSG00000249494, HSD17B4, PRR16, SNX24, PPIC, ENSG00000249996, CEP120, CSNK1G3, ENSG00000288766, ENSG00000248752, ALDH7A1, PHAX, SPMIP10, LMNB1, LMNB1-DT, MEGF10, MEGF10-DT, PRRC1, SLC12A2, SLC12A2-DT, ISOC1, ENSG00000251680, CDC42SE2, RAPGEF6,
FNIP1, ENSG00000273217, ENSG00000279584, CSF2, P4HA2, SLC22A4, IRF1, IL13, KIF3A, SEPTIN8, SOWAHA, GDF9, UQCRQ, LEAP2, ENSG00000235253, ATP6V0E1P1, HSPA4, AC113410.4, ENSG00000250244, ENSG00000280104, CDKL3, UBE2B, ENSG00000273345, ENSG00000250564, LINC01843,
JADE2, SAR1B, SEC24A, TXNDC15, PCBD2, ENSG00000279799, PITX1, PITX1-AS1, TIFAB-AS1, ENSG00000164616, LECT2, TGFBI, KLHL3, ENSG00000287067, AC106791.2, NPY6R, RNU6-1148P, BRD8, KIF20A, CDC23, CDC25C, KDM3B, REEP2, ETF1, ENSG00000289155,
HSPA9, PAIP2, SPATA24, ECSCR, ENSG00000279686, ENSG00000249689, ENSG00000286403, UBE2D2, AC008667.1, NRG2, PURA, LOC124900193, ENSG00000254363, ANKHD1-DT, SRA1, ENSG00000283155, CD14, VTRNA1-1, ENSG00000292256, VTRNA1-2, VTRNA1-3, PCDHA5, PCDHA7, PCDHA8, PCDHA11,
ENSG00000288892, PCDHB6, PCDHB7, PCDHB9, PCDHB11, PCDHB13, TAF7, ENSG00000288095, AC005618.1, PCDHGA1, PCDHGB1, AC005618.3, PCDHGB4, PCDHGB7, DIAPH1, ENSG00000228737, DELE1, RNF14, GNPDA1, ENSG00000280047, ENSG00000236714, MIR5197, ENSG00000285605, SH3RF2, GRXCR2,
RPL35AP17, ENSG00000239602, LARS1, RBM27, RBM27-POU4F3, DPYSL3, SPINK9, FBXO38, ENSG00000247199, ADRB2, SH3TC2, MIR584, SH3TC2-DT, ABLIM3, AFAP1L1, PCYOX1L, ENSG00000253618, ENSG00000249669, ARHGEF37, ARSI, CD74, ENSG00000286331, ENSG00000253852, SYNPO, RBM22,
SMIM3, IRGM, TNIP1, ENSG00000289970, GM2A, ATP6V1G1P5, AC011374.1, SPARC, RN7SKP232, ATOX1, MFAP3, FAM114A2, GALNT10, LARP1, RPL21P57, MIR378H, FAXDC2, GEMIN5, HAVCR1, HAVCR2, MED7, THG1L, CLINT1, AC025437.4, ENSG00000279204,
IL12B, ENSG00000249738, PWWP2A, ENSG00000270612, C1QTNF2, SLU7, MIR3142, CCNG1, ENSG00000254186, HMMR, NUDCD2, ENSG00000253978, WWC1, AC011389.2, SPDL1, LCP2, ENSG00000253348, UBTD2, SH3PXD2B, LOC105377727, NEURL1B, ENSG00000253445, LOC105377730, ENSG00000289170, ENSG00000270243,
AC008429.3, RPL26L1, RPL26L1-AS1, ATP6V0E1, CREBRF, LINC01484, CPEB4, NSG2, AC091393.2, AC138956.2, KIAA1191, ARL10, NOP16, HIGD2A, CLTB, ENSG00000280139, FAF2, RNF44, CDHR2, GPRIN1, UIMC1, FGFR4, RAB24, PRELID1, LMAN2,
RGS14, SLC34A1, ENSG00000246334, ENSG00000248996, DDX41, FAM193B, ENSG00000272459, TMED9, RMND5B, NHP2, ENSG00000289726, PHYKPL, AC008659.1, CLK4, ZNF354A, ZNF354B, ZNF879, AC136628.4, RUFY1, HNRNPH1, ENSG00000250999, CBY3, CANX, MAML1, RNF130,
RASGEF1C, MAPK9, MAPK9-DT, ENSG00000248717, MGAT1, ENSG00000280161, AC008443.4, RACK1, SNORD95, AC008443.3, AL357054.4, ENSG00000289842, FOXQ1, GMDS, GMDS-DT, WRNIP1, MYLK4, ENSG00000230438, ENSG00000232999, SERPINB6, RIPK1, ENSG00000272277, BPHL, TUBB2A, PSMG4,
SLC22A23, DDERMMAL, CDYL, CDYL-AS1, RPP40, LYRM4-AS1, FARS2, LYRM4, AL031123.2, AL031123.5, ENSG00000203498, AL139095.5, RIOK1, CAGE1, DSP, DSP-AS1, SNRNP48, RPL29P1, BLOC1S5, BLOC1S5-TXNDC5, ENSG00000285216, AL138885.2, AL138885.3, GCNT2, TMEM14C,
SMIM13, NEDD9, AL445430.2, LOC101928253, HIVEP1, EDN1, PHACTR1, AL008729.2, GFOD1, RN7SKP204, SIRT5, RANBP9, MCUR1, MCUR1-AS1, RNF182, JARID2, JARID2-AS1, DTNBP1, AL137003.2, ENSG00000219314, FAM8A1, ENSG00000286885, NUP153, ENSG00000272269, KIF13A,
DEK, RNF144B, LNC-LBCS, ENSG00000289368, NRSN1, DCDC2, ALDH5A1, KIAA0319, ARMH2, ENSG00000282804, CMAHP, ENSG00000217805, H4C2, H2AC4, H3C2, HFE, H4C3, H2BC4, ENSG00000291336, H3C4, H3C6, H1-3, H3C7, H2BC9, H4C8,
ENSG00000289447, BTN3A1, BTN2A3P, BTN3A3, BTN2A1, BTN1A1P1, HMGN4, LOC105374988, ZNF322, LINC00240, ENSG00000287966, VN1R13P, ZNF391, ZNF184, AL021918.5, AL021918.3, H2BC13, H2AC13, ENSG00000217862, H3C10, H4C12, H2BC15, H2AC15, ZNF165, AL121944.1,
ENSG00000226314, ZSCAN9, ZSCAN26, ENSG00000276302, ZSCAN31, ENSG00000289467, ENSG00000290051, SCAND3, SCAND3-AS1, LINC00533, LINC01623, HCG15, OR2J3, UBD, HLA-F, ENSG00000225864, AL645939.5, HLA-V, HCP5B, HLA-H, ENSG00000230521, MCCD1P1, PPP1R11, TRIM31, TRIM15,
PAIP1P1, ENSG00000229068, ENSG00000236603, HLA-E, PRR3, GNL1, MRPS18B, PPP1R10, ENSG00000228415, IER3, HCG20, LINC00243, ENSG00000237923, DDR1, VARS2, MUC22, PSORS1C1, TCF19, CCHCR1, HCG27, AL662844.4, HLA-C, ENSG00000288813, ENSG00000288587, HCP5,
ENSG00000233902, MICB, MICB-DT, MCCD1, NFKBIL1, ATP6V1G2, ATP6V1G2-DDX39B, UQCRHP1, AIF1, PRRC2A, ENSG00000289375, ENSG00000204422, LY6G6D, ENSG00000255552, DDAH2, SAPCD1, VARS1, HSPA1A, HSPA1L, HSPA1B, ENSG00000289829, SLC44A4, EHMT2-AS1, C2, EHMT2,
CFB, WHR1, DXO, FKBPL, PPT2, PPT2-EGFL8, LOC100507547, ENSG00000285085, AGER, PBX2, GPSM3, ENSG00000225914, TAP2, ENSG00000250264, LINC03219, ENSG00000289559, HLA-DMB, HLA-DMA, ENSG00000248993, BRD2, COL11A2, HCG25, ENSG00000289975, VPS52, RPS18,
PFDN6, WDR46, MIR6834, TAPBP, ZBTB22, CUTA, SYNGAP1, UQCC2, LEMD2, KRT18P9, HMGA1, ENSG00000288879, SPDEF, ATP6V1FP1, RPS10P13, SNRPC, TCP11, ZNF76, ENSG00000217004, DEF6, TEAD3, LOC124901310, ENSG00000288747, MAPK14, MAPK13,
BRPF3, ENSG00000246982, PNPLA1, ETV7, ENSG00000224666, STK38, SRSF3, PPIL1, C6orf89, ENSG00000226976, TBC1D22B, TMEM217, TMEM217B, CCDC167, ENSG00000204110, ZFAND3, ZFAND3-DT, BTBD9, GLO1, MOCS1, TUBBP9, NFYA, OARD1, TREML1, ENSG00000290034,
NCR2, FOXP4-AS1, TFEB, ENSG00000124593, FRS3, PRICKLE4, BYSL, MED20, ENSG00000288721, CCND3, MRPS10, PEX39, CNPY3, ENSG00000287825, KLHDC3, MEA1, RRP36, CUL7, KLC4, DNPH1, CRIP3, ENSG00000220614, TJAP1, YIPF3, POLR1C,
XPO5, POLH, MRPS18A, EXOSC8P1, LOC124901321, SCIRT, AL109615.4, SLC35B2, CDC5L, RUNX2, ENSG00000271857, CLIC5, RCAN2, RCAN2-DT, PLA2G7, MEP1A, ENSG00000225730, TNFRSF21, PTCHD4, AL353138.1, CENPQ, MMUT, LOC100505985, PKHD1, ENSG00000225613,
MCM3, ENSG00000289276, EFHC1, LOC730101, GSTA5, AL034374.1, GCLC, LINC01564, LRRC1-DT, DST, PRIM2, LINC00680, LOC101927293, ENSG00000283352, ENSG00000218617, ENSG00000289911, PTP4A1, AL135905.1, LOC128125822, SCAT8, LMBRD1, COL19A1, FAM135A, B3GAT2, EEF1A1,
SLC17A5, IRAK1BP1, HMGN3, ENSG00000279659, SH3BGRL2, AL132875.3, LOC124900219, ENSG00000219702, LINC02542, IBTK, TPBG, ENSG00000286875, DOP1A, CEP162, LINC02535, SNX14, PKMP3, HTR1E, ENSG00000213204, CFAP206, ENSG00000218698, AKIRIN2, RNGTT, ENSG00000280277, ENSG00000289931,
PNRC1, SRSF12, ENSG00000237027, BACH2, ENSG00000260271, GPR63, KLHL32, MIR2113HG, POU3F2, FBXL4, TSTD3P, CCNC, LIN28B, LIN28B-AS1, RNU6-1106P, ENSG00000284999, PRDM1, RNU6-527P, RTN4IP1, QRSL1, MIR587, LINC02532, CD24, MTRES1, RNU6-1299P,
RPS24P12, PDSS2, SEC63, OSTM1-AS1, SNX3, ENSG00000286562, Z98742.1, AFG1L, FOXO3, Z95118.2, ARMC2, SESN1, CD164, AL359711.2, SMPD2, PPIL6, MICAL1, GPR6, ENSG00000286691, DDO, CDK19, RBISP4, RPF2, ENSG00000229276, REV3L,
TRAF3IP2-AS1, FYN, LINC02518, ENSG00000236347, LINC02541, LINC02880, ENSG00000228624, FRK, DSE, TSPYL1, TRAPPC3L, CALHM5, RWDD1, ENSG00000289304, ZUP1, VGLL2, ENSG00000287253, NUS1, ENSG00000289372, SLC35F1, ASF1A, FAM184A, ENSG00000216316, TBC1D32, HSF2,
PKIB, RN7SL564P, SMPDL3A, TPD52L1, HDDC2, HEY2, HEY2-AS1, NCOA7, CENPW, ECHDC1, PTPRK, ENSG00000289190, ENSG00000226149, ARHGAP18, L3MBTL3, SMLR1, EPB41L2, AKAP7, MED23, ENPP3, ENPP1, CCN2, LINC01013, STX7, HLFP1,
RPS12, SLC18B1, SNORD101, SNORD100, SNORA33, SLC2A12, AL355881.1, ENSG00000220378, Z84486.1, AL023693.1, MTFR2, IFNGR1, ENSG00000220412, LINC02539, TNFAIP3, ENSG00000237499, LOC124900217, CCDC28A, CCDC28A-AS1, ABRACL, LOC102723690, ENSG00000288714, ENSG00000234147, HIVEP2, ENSG00000229017,
PEX3, ADAT2, RNA5SP221, PHACTR2, LTV1, LOC100131041, SF3B5, ENSG00000289850, GRM1, RAB32, ENSG00000289851, AL138916.2, STXBP5-AS1, AL033504.1, SASH1, UST, ENSG00000236591, ENSG00000289045, GINM1, LATS1, LOC645967, RAET1E, ENSG00000285991, ENSG00000216906, RAET1G,
RAET1K, ENSG00000213091, AL355497.2, ULBP3, IYD, AL133260.2, AKAP12, RMND1, ESR1, SYNE1-AS1, FBXO5, AL080276.2, TIAM2, ENSG00000220347, AL355297.2, MIR4466, LOC100420839, ZDHHC14, AL117344.2, SNX9, SYNJ2, SRP72P2, RN7SL173P, ENSG00000218226, AL627422.2,
RSPH3, TAGAP-AS1, FNDC1, RPL21P69, HNRNPH1P1, WTAP, ACAT2, SOD2-OT1, SOD2, LOC112267977, LOC112267969, MAP3K4, MAP3K4-AS1, LOC124901457, PACRG-AS1, PRR18, LOC107986669, HNRNPA1P49, SFT2D1, LOC100289495, RPS6KA2, CCR6, UNC93A, AL356123.1, ENSG00000146521,
FRMD1, LOC101929460, PHF10, AL049612.1, PDCD2, AL731684.1, LINC03014, LINC03015, ADAP1, CYP2W1, CHLSN, ZFAND2A, ZFAND2A-DT, ENSG00000225981, AC093734.1, PSMG3, PSMG3-AS1, ELFN1, NUDT1, MRM2, ENSG00000286192, SNX8, LFNG, BRAT1, IQCE,
LOC107986760, GNA12, RN7SKP130, SDK1, ENSG00000283991, AC072054.1, AC092428.1, ENSG00000287541, RPL22P16, RNF216P1, RNU6-215P, LINC02983, FBXL18, AC006483.2, RN7SL556P, AC004895.1, CYTH3, DAGLB, GRID2IP, ZNF853, ZNF316, ZNF12, ENSG00000290835, LOC107986763, ENSG00000244167,
ENSG00000236712, MIOS, ENSG00000272894, RPA3, UMAD1, ENSG00000283549, COXFA4, AC007029.1, PHF14, TMEM106B, ETV1, CRPPA, AHR, LOC101927609, ENSG00000283321, SNX13, ENSG00000279048, POLR1F, SP4, ENSG00000290069, ENSG00000105889, STEAP1B-AS1, IL6, IL6-AS1, AK3P3,
MALSU1, ENSG00000289109, CCDC126, GSDME, AC003093.1, OSBPL3, SPMIP4, ENSG00000289053, SNX10, SNX10-AS1, LINC02981, SKAP2, HOXA10, HOXA10-HOXA9, HIBADH, TAX1BP1, TAX1BP1-AS1, CREB5, CPVL, ENSG00000235669, CHN2, TMSB4XP3, ENSG00000227014, FKBP14, PLEKHA8,
MTURN, LOC105375216, GGCT, AC005154.4, CRHR2, INMT, INMT-MINDY4, ENSG00000237004, KBTBD2, FKBP9, BMPER, NCAPD2P1, RN7SL132P, NPSR1-AS1, HERPUD2, HERPUD2-AS1, LINC03013, AC083864.1, ANLN, AC007349.3, ELMO1, STARD3NL, TRGV1, ENSG00000188185, ENSG00000226220,
CDK13, ENSG00000259826, INHBA, PSMA2, MRPL32, ENSG00000256646, LUARIS, COA1, ENSG00000229497, MRPS24, DBNL, ENSG00000288746, PGAM2, AC017116.1, YKT6, NUDCD3, RPL36AP27, OGDH, ZMIZ2, AC013436.1, PPIA, H2AZ2, H2AZ2-DT, CCM2, ENSG00000290107,
SEPTIN7P2, ENSG00000291208, ENSG00000235955, ENSG00000251378, SYSRN, IGFBP3, AC073115.1, ENSG00000224547, TNS3, DDC-AS1, DDC, GRB10, COBL, ENSG00000288798, ENSG00000227233, ENSG00000218586, EGFR, ENSG00000280890, AC099681.2, FKBP9P1, ENSG00000237799, ENSG00000275875, ZNF713, ENSG00000249773, CCT6A,
PSPH, SUMF2, CHCHD2, ENSG00000276650, ZNF107, ENSG00000239985, CCT6A3P, ENSG00000237026, CCT6P1, LINC03006, CCT6A2P, VKORC1L1, ENSG00000205596, CRCP, TPST1, GTF2IP9, LINC00174, LINC03011, RABGEF1P1, LOC100996437, ENSG00000289177, GTF2IRD1P1, SBDS, TYW1, ENSG00000270694,
SBDSP1, POM121, AC211476.2, TRIM74, PMS2P7, STAG3L3, NSUN5, TBL2, VPS37D, BUD23, DNAJC30, STX1A, RN7SL265P, ELN, GTF2IRD1, POR, MIR4651, STYXL1, MDH2, ENSG00000290729, ENSG00000213549, SRRM3, ENSG00000289059, LINC03009, CCDC146,
ENSG00000214439, ENSG00000291121, PTPN12, RSBN1L, APTR, ENSG00000232756, ENSG00000222024, MAGI2-AS3, AC003988.1, SEMA3C, PCLO, DMTF1, DMTF1-AS1, ABCB1, DBF4, SLC25A40, SRI, STEAP2, STEAP2-AS1, CFAP69, ENSG00000289836, ENSG00000105793, ENSG00000280440, CLDN12, ENSG00000273299,
CDK14, LINC02932, AKAP9, ANKIB1, KRIT1, ENSG00000285953, ENSG00000289027, CHCHD4P1, GATAD1, TMBIM7P, PEX1, RBM48, RNU6-10P, CDK6-AS1, BET1, COL1A2, SGCE, PEG10, PPP1R9A, ENSG00000231170, PDK4, SLC25A13, SEM1, DLX6, SDHAF3,
TECPR1, BRI3, BAIAP2L1, PDAP1, BUD31, PTCD1, CPSF4, ATP5MF, ATP5MF-PTCD1, ZNF394, ZKSCAN5, ZBED8L, AZGP1P1, LOC105375423, ZKSCAN1, ZNF3, MIR25, MIR93, MIR106B, MCM7, TAF6, CNPY4, TRAPPC14, PMS2P1, ENSG00000272752,
ENSG00000290682, ZCWPW1, MEPCE, NYAP1, AC092849.3, ENSG00000225807, SAP25, MOSPD3, TFR2, GNB2, EPO, TRIP6, MIR6875, ACHE, MUC12-AS1, RN7SKP54, VGF, MOGAT3, CLDN15, FIS1, LNCPRESS1, CUX1, PRKRIP1, ENSG00000290830, ALKBH4,
LRWD1, MIR5090, FBXL13, ARMC10, ENSG00000224415, ENSG00000236848, ENSG00000289956, DPY19L2P2, PMPCB, PSMC2, ENSG00000235354, SLC26A5, ENSG00000228393, ENSG00000288914, ENSG00000289360, ENSG00000242154, SRPK2, PUS7, EFCAB10, ATXN7L1, CTB-30L5.1, HBP1, DUS4L, COG5, DUS4L-BCAP29,
SLC26A4, CBLL1, CBLL1-AS1, DLD, ENSG00000226965, RNA5SP237, DOCK4, IFRD1, LSMEM1, TMEM168, SMIM30, ENSG00000289630, FOXP2, ENSG00000279086, CAV2, CAV2-DT, MET, CAPZA2, ENSG00000004866, ST7-OT4, ST7-AS1, ENSG00000273571, ENSG00000273596, ENSG00000288635, ENSG00000287829,
KCND2, ING3, ENSG00000234927, CPED1, AASS, ENSG00000234418, ENSG00000227573, CADPS2, ENSG00000289345, HYAL4, POT1, ENSG00000224897, FSCN3, SND1, ENSG00000240790, SND1-IT1, MIR129-1, RBM28, RNU7-27P, IMPDH1, ENSG00000228700, RNU7-54P, METTL2B, ENSG00000242588, IMP3P2,
CALU, FLNC, ATP6V1F, FLNC-AS1, IRF5, TSPAN33, SMO, AC011005.4, SMKR1, NRF1, ZC3HC1, TMEM209, CPA1, COPG2, AC234644.2, AC016831.5, LINC-PINT, CHCHD3, RNU6-92P, ENSG00000237821, EXOC4, SLC35B4, AKR1B10, CALD1, AGBL3,
AC083870.1, CYREN, AC083862.3, MIR6509, ENSG00000290805, CNOT4, RNU6-1154P, MTPN, CREB3L2, ENSG00000234658, ATP6V0A4, KIAA1549, IFT56, UBN2, LUC7L2, FMC1, FMC1-LUC7L2, AC083880.1, HIPK2, TBXAS1, PARP12, KDM7A, KDM7A-DT, RNU1-58P, MKRN1,
BRAF, AC004918.4, DENND11, SSBP1, WEE2-AS1, TRBV5-3, TRBV30, ENSG00000289938, TMEM139, EPHA1, EPHA1-AS1, TAS2R60, OR2F2, CUL1, AC005229.4, EZH2, RNY4, ZNF398, ENSG00000239719, AC073314.1, ZNF777, KRABD3, AC004877.1, ATP6V0E2, ATP6V0E2-AS1,
ACTR3C, LRRC61, ENSG00000188707, REPIN1, ZNF775, LOC728743, ENSG00000289052, NOS3, ABCB8, CDK5, SLC4A2, AC010973.2, FASTK, ABCF2, ABCF2-H2BK1, SMARCD3, AC005486.1, WDR86, WDR86-AS1, RHEB, PRKAG2, ENSG00000290095, GALNT11, CCT8L1P, LINC01003,
ACTR3B, ENSG00000289146, ENSG00000214106, PAXIP1, PAXIP1-DT, CNPY1, AC009403.3, SHH, LOC389602, LMBR1, AC006357.1, ENSG00000233038, ENSG00000289418, ENSG00000225365, MIR5707, NCAPG2, DYNC2I1, ENSG00000288985, FAM87A, ENSG00000279852, TDRP, ERICH1, ANGPT2, AGPAT5, ENSG00000249898,
AF233439.2, ENSG00000284620, FAM86B3P, PRAG1, LINC02950, LOC105379224, AC087269.3, ERI1, ENSG00000248538, TNKS, MIR1322, ENSG00000253695, PINX1, GATA4, FDFT1, CTSB, ENSG00000284746, MIR3926-1, MIR3926-2, LONRF1, DLC1, ENSG00000253257, MICU3, ENSG00000289225, ZDHHC2,
ENSG00000289145, AP006248.6, FGL1, ENSG00000254054, PCM1, NAT1, PSD3-AS1, LOC124900256, ENSG00000270255, SH2D4A, CSGALNACT1-AS1, CSGALNACT1, INTS10, XPO7, DMTN, LGI3, AC105206.1, ENSG00000285881, POLR3D, MIR320A, PIWIL2, ENSG00000254064, AC087854.1, AC037459.4, PDLIM2,
ENSG00000248235, ENSG00000253125, RHOBTB2, RHOBTB2-AS1, TNFRSF10B, TNFRSF10B-AS1, LOC254896, ENSG00000284956, TNFRSF10A, TNFRSF10A-DT, CHMP7, LOXL2, ENSG00000253483, SLC25A37, NKX3-1, ADAM28, ENSG00000253535, ENSG00000287185, DOCK5, PPP2R2A, AC011726.3, DPYSL2, ADRA1A, TRIM35, PTK2B,
ENSG00000234770, CLU, CCDC25, ESCO2, RNU6-1276P, SCARA5, AC025871.2, EXTL3, EXTL3-AS1, KIF13B, ENSG00000288735, DUSP4, AC131254.2, MIR3148, LEPROTL1, ENSG00000289334, MBOAT4, DCTN6, DCTN6-DT, RBPMS, RBPMS-AS1, GSR, WRN, PURG, NRG1,
POFUT3, MAK16, RN7SL621P, LINC01605, AC124067.4, AC137579.1, ZNF703, ERLIN2, LOC102723701, BRF2, RN7SL709P, EIF4EBP1, AP006545.3, AC084024.1, RNU6-988P, RNU6-323P, DDHD2, PLPP5, LINC03042, AC069120.1, AC016813.1, TACC1, AC087518.1, TCIM, ENSG00000289853,
GINS4, GPAT4, ENSG00000253133, ANK1, ENSG00000289514, ENSG00000289603, IKBKB, IKBKB-DT, ENSG00000254131, MIR4469, HGSNAT, ENSG00000254348, SPIDR, ENSG00000253330, ENSG00000289275, SNAI2, ENSG00000288761, SNTG1, ENSG00000289095, AC064807.2, RB1CC1, ENSG00000288818, OPRK1, ATP6V1H, RGS20,
TGS1, TMEM68, LYN, BPNT2, LOC101929488, ENSG00000253821, AC104051.1, AC104350.1, CYP7A1, SDCBP, NSMAF, CA8, CHD7, CLVS1, ASPH, MIR4470, TTPA, YTHDF3, ENSG00000270673, CYP7B1, AC104232.3, LINC00251, MTFR1, PDE7A, ENSG00000272192,
AC084082.1, RRS1, RRS1-DT, ADHFE1, ENSG00000285791, AC009879.4, VXN, MYBL1, ARFGEF1, ARFGEF1-DT, SLCO5A1, SLCO5A1-AS1, ENSG00000247570, ENSG00000287230, TRAM1, LACTB2-AS1, LACTB2, XKR9, ENSG00000285579, TERF1, RNU6-285P, RDH10, AC111149.2, ELOC, RNU6-1300P,
GDAP1, AC103952.1, HNF4G, AC062004.1, PKIA, ZC2HC1A, ENSG00000286675, ENSG00000261618, HEY1, LINC01607, LOC101927040, LOC124901966, MIR5708, IMPA1, SNX16, LINC02235, LRRCC1, E2F5, CA2, ENSG00000253549, WWP1, WWP1-AS1, RMDN1, CPNE3, COX6B1P6,
NBN, CALB1, TMEM64, TRIQK, ENSG00000275386, FSBP, INTS8, NDUFAF6, CCNE2, TP53INP1, MIR3150BHG, MIR3150A, MIR3150B, PLEKHF2, SDC2, ENSG00000270682, MATN2, POP1, RIDA, NIPAL2, KCNS2, ENSG00000253415, COX6C, RNF19A, AP003472.2,
PABPC1, SLEAR, ENSG00000253395, AP001330.4, AP001330.1, LOC124902079, RPS12P15, KLF10, ENSG00000253669, AZIN1, ENSG00000289653, CTHRC1, LRP12, OXR1, ENSG00000253582, TMEM74, PKHD1L1, EBAG9, EBAG9UORF, SYBU, EIF3H, UTP23, MED30, EXT1, MAL2,
ENPP2, ENSG00000253819, ZHX2, ENSG00000272384, AC068228.3, SACK1A, ENSG00000253258, C8orf76, ZHX1, ATAD2, NTAQ1, AC135166.1, KLHL38, TMEM65, TYW2, ZNF572, SQLE, SQLE-DT, ENSG00000253111, ENSG00000253438, PCAT2, PVT1, ENSG00000278324, RNVU1-32, AC100822.1,
ENSG00000229140, ENSG00000224110, CYRIB, ENSG00000253720, EFR3A, DNAAF11, ENSG00000289316, NDRG1, ENSG00000225259, AC083843.2, ENSG00000289405, KHDRBS3, LOC105375781, CHRAC1, ENSG00000280326, PTK2, ENSG00000253266, DENND3, DENND3-AS1, SLC45A4, PTP4A3, ASTILCS, TSNARE1, THEM6, LNCOC1,
AC108002.1, LYPD2, LY6D, AC083841.2, ENSG00000291308, LY6S-AS1, LY6S, MINCR, ZNF696, ENSG00000272172, TOP1MT, RHPN1, RHPN1-AS1, AC067930.1, ZNF623, ENSG00000181135, SACK1H, IQANK1, MIR4664, ENSG00000254973, SCRIB, PUF60, ENSG00000287222, AC234917.1, NRBP2,
PARP10, EXOSC4, AC109322.1, ENSG00000290230, MROH1, BOP1, ADCK5, SLC39A4, VPS28, TONSL, KIFC2, GPT, RECQL4, LRRC14, C8orf82, ARHGAP39, ZNF34, COMMD5, ZNF16, ZNF252P-AS1, ZNF252P, C8orf33, RNU6-1327P, KANK1, DMRT2,
SMARCA2, PLPP6, SPATA6L, AK3, AL353151.2, RCL1, INSL6, PLGRKT, RN7SL25P, AL354707.1, KDM4C, AL513412.1, DMAC1, LURAP1L-AS1, MPDZ, AL162386.2, NFIB, NFIB-AS1, ZDHHC21, FREM1, AL512643.2, RNU6-559P, TTC39B, CCDC171, CNTLN,
SAXO1, RRAGA, HAUS6, AL391834.2, ENSG00000231909, AL591222.1, FOCAD, FOCAD-AS1, KLHL9, TUBB8P1, CDKN2A, CDKN2B-AS1, AL449423.1, CDKN2B, ENSG00000215221, ENSG00000277653, AL451137.2, H3P31, CAAP1, IFT74, PLAA, C9orf72, ACO1, RIGI, NDUFB6,
BAG1, NFX1, AQP7, AQP3, SUGT1P1, ANKRD18B, TRBV20OR9-2, AL356489.1, UBE2R2-AS1, SNORD121B, UBAP2, RN7SKP114, ENSG00000288949, DCAF12, UBAP1, ENSG00000227383, RNA5SP282, MYORG, ENSG00000232983, ARID3C, GALT, ENSG00000258728, IL11RA, ENSG00000288583, DNAJB5,
DNAJB5-DT, SPATA31G1, ENSG00000279608, UNC13B, CIMIP2B, LOC101926948, CCDC107, RMRP, ARHGEF39, GBA2, RGP1, AL133410.1, SPAG8, HRCT1, SPAAR, GNE, MELK, ENSG00000288571, AL450267.1, PAX5, ZCCHC7, LOC105376034, GRHPR, ENSG00000236156, ZBTB5,
AL513165.1, TOMM5, ENSG00000256966, TRMT10B, DCAF10, SHB, ENSG00000291061, ENSG00000176007, ENSG00000243085, LOC105376060, AL354718.2, RNU6-599P, ENSG00000284471, ENSG00000184523, AL512625.2, ZNG1E, LINC01506, PIP5K1B, TJP2, BANCR, APBA1, AL162412.1, PTAR1, C9orf57, ZFAND5,
ENSG00000288865, ALDH1A1, CARNMT1, RFK, PCA3, GNA14-AS1, TLE4, FRMD3, IDNK, KIF27, NAA35, AL161447.2, ISCA1, LOC105376127, DAPK1, ENSG00000287750, SPIN1, LOC124902204, CKS2, ENSG00000285907, ENSG00000289123, SPTLC1, CENPP, IPPK, RNU6-714P,
FGD3, NINJ1, PTPDC1, MIRLET7A1HG, ZNF169, LINC02603, YRDCP1, RNU6-669P, ENSG00000286850, FBP1, AOPEP, AL157936.1, AL807757.2, AL353768.2, MIR6081, ENSG00000158169, PTCH1, AL354861.3, ERCC6L2-AS1, ERCC6L2, LOC158434, HSD17B3-AS1, SLC35D2, AL133477.3, AL589843.1,
CTSV, RNU6-798P, TDRD7, AL512590.3, TSTD2, NCBP1, XPA, TRMO, AL499604.1, AL354726.1, NANS, TRIM14, ENSG00000224001, TGFBR1, NR4A3, MSANTD3, TMEFF1, PLPPR1, ENSG00000230328, ALDOB, RNF20, PGAP4, AL359182.1, TMEM38B, RAD23B,
ENSG00000289987, FRRS1L, PTPN3, PALM2AKAP2, TXN, ZNF483, UGCG, PTBP3, RPL32P22, ENSG00000250068, SNX30, FKBP15, SLC31A1, BSPRY, POLE3, C9orf43, RGS3, ENSG00000237073, ENSG00000282897, KIF12, ORM2, WHRN, TEX48, TNFSF15, TRIM32,
ASTN2, TRAF1, CNTRL, RAB14, GSN, AL357936.1, DAB2IP, MIR4478, PTGS1, PDCL, RC3H2, ZBTB6, ZBTB26, STRBP, MIR181A2HG, ENSG00000236643, OLFML2A, WDR38, SCAI, PPP6C, ENSG00000235332, RABEPK, GAPVD1, ENSG00000214593, ENSG00000227845,
RN7SL30P, MAPKAP1, LOC101929116, MVB12B, AL356309.2, AL356309.1, AL161731.1, ZBTB43, ZNF79, LRSAM1, RPL12, NIBAN2, PTRH1, TOR2A, AK1, ST6GALNAC6, ST6GALNAC4, PIP5KL1, DPM2, SLC25A25, NAIF1, ENSG00000234771, LCN2, BBLN, DNM1,
CIZ1, GOLGA2, SWI5, CERCAM, GLE1, SPTAN1, LOC101929270, DYNC2I2, SET, ZDHHC12, ENSG00000223478, TBC1D13, PTPA, AL161785.2, IER5L, ENSG00000224307, AL353803.5, LINC01503, ENSG00000236146, LOC124900275, LOC105376292, PTGES, TOR1B, C9orf78, USP20,
ENSG00000288956, FNBP1, AL136141.1, NCS1, ENSG00000289933, ABL1, LOC128092248, FIBCD1, FAM78A, ENSG00000289000, PRRC2B, UCK1, RAPGEF1, TTF1, CFAP77, GTF3C4, DDX31, GFI1B, GTF3C5, LOC105376306, CELP, ENSG00000290769, RALGDS, SURF4, STKLD1,
REXO4, ADAMTS13, CACFD1, SLC2A6, BRD3OS, WDR5, ENSG00000273249, RNU6ATAC, LINC02907, PPP1R26, MRPS2, PIERCE1, PAEP, CAMSAP1, ENSG00000238058, UBAC1, NACC2, TMEM250, CCDC187, GPSM1, DNLZ, INPP5E, SEC16A, C9orf163, LINC01451,
EGFL7, LCN15, ENSG00000224662, RABL6, CCDC183-AS1, MIR4292, PHPT1, ENSG00000288873, AL807752.5, FBXW5, C8G, PTGDS, ENSG00000284341, ENSG00000148362, CLIC3, ABCA2, LINC02908, NPDC1, TMEM203, NDOR1, TUBB4B, CIMIP2A, TOR4A, BX255925.4, EXD3,
NOXA1, MIR7114, EHMT1, ARRDC1-AS1, ENSG00000233998, ENSG00000255585, ENSG00000290588, PLCXD1, SLC25A6, ENSG00000236017, P2RY8, CD99P1, MIR6089, LINC03112, LINC00102, CD99, ARSL, ARSF, ENSG00000237490, STS, PNPLA4, ENSG00000285679, TBL1X, ENSG00000225076, CLCN4,
HCCS, HCCS-DT, ENSG00000289959, TCEANC, MOSPD2, FANCB, ASB9, PIGA, PIR, CLTRN, ENSG00000285602, CA5BP1, LOC100132857, SYAP1, SCML1, SCML2, RS1, PPEF1, PHKA2, ENSG00000286724, SH3KBP1, BCLAF3, MAP7D2, AL807740.1, CXorf58,
APOO, ZFX, ZFX-AS1, PCYT1B, ENSG00000228933, ENSG00000277876, TAB3, DMD, RPGR, TSPAN7, AF241728.2, ENSG00000238123, AL592164.2, BCOR, ATP6AP2, MED14, ENSG00000234636, AC092268.2, DDX3X, ENSG00000225238, CASK, MAOB, NDP-AS1, FUNDC1, ENSG00000231566,
ENSG00000236751, KRABD4, ZNF674-AS1, ZNF674, SLC9A7, RP2, JADE3, ENSG00000288759, NDUFB11, RBM10, UBA1, CDK16, USP11, ENSG00000232009, ZNF41, ENSG00000196741, ARAF, ENSG00000289890, ELK1, UXT, UXT-AS1, SLC38A5, FTSJ1, TBC1D25, RBM3,
AC115618.1, ENSG00000220125, WAS, AC231533.1, GLOD5, HDAC6, PCSK1N, SLC35A2, PIM2, OTUD5, RNU6-722P, ENSG00000288908, KCND1, GRIPAP1, TFE3, WDR45, ENSG00000288053, MAGIX, PRICKLE3, SYP, CCDC22, ENSG00000230216, PPP1R3F, ENSG00000290184, CLCN5,
CCNB3, MAGED1, FAM156A, TSPYL2, SMC1A, RIBC1, HSD17B10, PHF8, FAM120C, TSR2, PFKFB1, APEX2, RRAGB, SPIN3, SPIN2B, AL022157.1, FAAH2, SPIN4, ARHGEF9, LOC128031833, LAS1L, EDA2R, OPHN1, ENSG00000225925, STARD8,
EFNB1, NALF2, EDA, AL158141.1, IGBP1, KIF4A, PDZD11, GJB1, ZMYM3, NONO, ITGB1BP2, RHOG2P, OGT, HDAC8, ENSG00000285547, PHKA1, RN7SL648P, FTX, ENSG00000277922, ENSG00000226515, RLIM, UPRT, ABCB7, PBDC1, MAGEE1,
ATRX, COX7B, PGK1, ATP7A, ENSG00000248503, TAF9B, BRWD3, LOC124905202, SH3BGRL, HMGN5, ZNF711, CHM, TSPAN6, CENPI, ARMCX3, ENSG00000228275, ARMCX5, ARMCX5-GPRASP2, BEX1, TCEAL9, LL0XNC01-250H12.3, FAM199X, SERPINA7, RIPPLY1, CLDN2,
MORC4, RBM41, PRPS1, TSC22D3, NCBP2L, ENSG00000225728, COL4A5, COL4A6, NXT2, ENSG00000237319, ENSG00000289870, TMEM164, AMMECR1, RTL9, PLS3-AS1, SLC6A14, WDR44, IL13RA1, PGRMC1, UBE2A, SOWAHD, RPL39, LOC107985694, UPF3B, RNF113A,
NDUFA1, ENSG00000282933, ENSG00000101883, NKAPP1, ZBTB33, C1GALT1C1, THOC2, MEMO1P4, RNU7-69P, STAG2, ENSG00000232412, OCRL, ZDHHC9, AIFM1, AL139234.1, ENSG00000225046, GPR119, RBMX2, ENSG00000238188, ARHGAP36, FIRRE, RAP2C, RAP2C-AS1, MBNL3, GPC3,
HPRT1, MOSPD1, LINC02243, SMIM10L2B, ZNF449, ZNF75D, SAGE1, CT45A10, HTATSF1, RBMX, ENSG00000291054, L29074.1, IDS, EOLA1, ENSG00000241489, EOLA1-DT, MTMR1, GABRE, ZNF185, LOC124905237, TREX2, HAUS7, ENSG00000260081, CCNQ, RPL18AP16,
PNCK, SLC6A8, ENSG00000232725, IRAK1, MIR718, MECP2, FLNA, RPL10, AC245140.2, DNASE1L1, UBL4A, SLC10A3, IKBKG, DKC1, MPP1, FUNDC2, VBP1, VAMP7, SRY, ZFY, PRKY, ENSG00000289826, ENSG00000231988, ENSG00000114374, DDX3Y,
TMSB4Y, ENSG00000290853, ENSG00000234620, AC011751.1, TTTY14, TXLNGY, BCORP1, KDM5D, KDM5D-DT, EIF1AY, TTTY10
